# protein phosphorylation

Organism: Candida albicans SC5314
Source: Gene Ontology annotations
Aspect: biological process
Evidence codes: IDA direct assay; IEA electronic annotation; IGI genetic interaction; IMP mutant phenotype; ISA sequence alignment; ISS sequence or structural similarity

The process of introducing a phosphate group on to a protein.

Genes annotated directly (24):
- CAK1 (cyclin-dependent protein kinase-activating kinase): acts upstream of or within, IDA PMID:12084729; IGI with SGD:S000001865 PMID:12084729; IEA
- CDC28 (cyclin-dependent serine/threonine-protein kinase): acts upstream of or within, IDA PMID:21593210; IDA PMID:8654974; IDA PMID:22366454; IEA; 1 more
- CEK2 (Cek2p): acts upstream of or within, IEA; ISS PMID:12075460; ISS PMID:12114967
- CKA1 (casein kinase 2 catalytic subunit): acts upstream of or within, IEA; ISS PMID:15813744
- CKA2 (casein kinase 2 catalytic subunit): acts upstream of or within, IEA; ISS PMID:15813744
- CKB1 (casein kinase 2 regulatory subunit): acts upstream of or within, IDA PMID:12722181; ISS PMID:15813744
- CKB2 (casein kinase 2 regulatory subunit): acts upstream of or within, IDA PMID:12722181; ISS PMID:15813744
- CRK1 (cyclin-dependent serine/threonine protein kinase): acts upstream of or within, IEA; ISS PMID:12114967
- CSK1 (mitogen-activated protein kinase): acts upstream of or within, IDA PMID:12075460; ISS PMID:12075460; IEA
- DBF2 (serine/threonine-protein kinase): acts upstream of or within, IEA; ISA PMID:19460099
- ENV7: acts upstream of or within, IMP PMID:27504497; IEA
- GCN2 (serine/threonine-protein kinase): acts upstream of or within, IMP PMID:16215176; IEA; ISS PMID:16215176
- HOG1 (mitogen-activated protein kinase): acts upstream of or within, IDA PMID:15229284; IMP PMID:16467475; IEA; ISS PMID:8824643
- HSL1 (protein kinase): acts upstream of or within, IEA; ISS PMID:15659158
- HST7 (mitogen-activated protein kinase kinase): acts upstream of or within, IMP PMID:16467475; IEA
- MKC1 (mitogen-activated serine/threonine-protein kinase): acts upstream of or within, IGI with SGD:S000001072 PMID:7891715; IEA; ISS PMID:7891715
- PBS2 (mitogen-activated protein kinase kinase): acts upstream of or within, IMP PMID:15817773; IEA
- PKC1 (protein kinase C): acts upstream of or within, IDA PMID:8813761; IGI with SGD:S000000201 PMID:8813761; IEA
- RCK2 (serine/threonine protein kinase): acts upstream of or within, IEA; ISA PMID:18625027
- SIT4 (type 2A-related serine/threonine-protein phosphatase): acts upstream of or within, IGI with SGD:S000002205 PMID:14731272; ISS PMID:14731272
- TPK1 (cAMP-dependent protein kinase catalytic subunit TPK1): acts upstream of or within, IEA; ISS PMID:11886556
- TPK2 (cAMP-dependent protein kinase catalytic subunit): acts upstream of or within, IDA PMID:10652099; ISS PMID:11886556; IEA
- VPS34 (phosphatidylinositol 3-kinase): acts upstream of or within, IDA PMID:15632428
- YAK1 (serine/threonine protein kinase): acts upstream of or within, IEA; ISA PMID:18321992

Genes annotated directly: acts upstream of or within, IEA (73):
RIO2, FRK1, GIN4, MPS1, HRK1, YCK22, IME2, CMK1, CWR1, KIC1, SCH9, CAALFM_C503150WA, BUD32, MKK2, SKY2, KIN3, AKL1, KIN28, CAALFM_C106360WA, PRR2, CAALFM_C602190CA, CAALFM_C300790WA, RTK1, DUN1, ATG1,
FUN31, CAALFM_C207530CA, YCK2, POM1, RIM111, CAALFM_C702220CA, RAD53, IRE1, CAALFM_CR06040WA, CAALFM_C302260CA, CDC15, SHA3, CDC5, SSN3, CAALFM_C105370CA, CHK1, CLA4, SWE1, BCK1, SKY1, CAALFM_C602160WA, PKH3, SSK2, PHO85, IPL1,
CAALFM_CR07700WA, VPS15, FPK1, CAALFM_C107640CA, CAALFM_C104780CA, CAALFM_C203760CA, KIN2, BUB1, CEK1, RIM11, SNF1, KNS1, CBK1, RIM15, YPK1, KSP1, PKH2, PTK2, PRK1, PAN3, CAALFM_C103470CA, NPR1, STE11

Further genes annotated to more specific terms (1):
SAK1

Identifier: GO:0006468
Synonyms: protein amino acid phosphorylation
Parent terms: is a phosphorylation; is a protein modification process
Child terms with annotated genes: regulation of translational initiation by eIF2 alpha phosphorylation (1); peptidyl-threonine phosphorylation (1)
